Disease: pheochromocytoma/paraganglioma syndrome 3
Species: Homo sapiens
Database: Alliance of Genome Resources disease annotations
Description: A paraganglioma characterized by the development of neuroendocrine tumors, usually in adulthood that has material_basis_in heterozygous mutation in the SDHC gene.
Identifier: DOID:0061218
Synonyms: extraadrenal pheochromocytoma and cervical paraganglioma; familial extraadrenal pheochromocytoma; familial glomus tumors 3; hereditary extraadrenal paragangliomas; Paragangliomas 3; PGL3
Parent terms: is a Hereditary Paraganglioma-Pheochromocytoma Syndromes
Evidence codes: IAGP association of genotype and phenotype

Associated genes (1):
- SDHC (succinate dehydrogenase complex subunit C): implicated, IAGP
